GO term: calcium-mediated signaling
Species: Canis lupus familiaris
Database: Gene Ontology annotations
Description: Any intracellular signal transduction in which the signal is passed on within the cell via calcium ions.
Identifier: GO:0019722
Synonyms: calcium ion signaling; calcium signaling; calcium signalling; calcium-mediated signalling
Parent terms: is a intracellular signaling cassette
Child terms with annotated genes: regulation of cardiac muscle contraction by calcium ion signaling (10); regulation of skeletal muscle contraction by calcium ion signaling (1); CAMKK-AMPK signaling cascade (3); calcineurin-mediated signaling (11)
Aspect: biological process
Evidence codes: IBA biological aspect of ancestor; IDA direct assay; IEA electronic annotation; ISS sequence or structural similarity

Genes annotated directly (4):
- ACKR3 (atypical chemokine receptor 3): involved in, IBA
- CCL3 (chemokine (C-C motif) ligand 3): involved in, ISS
- EDNRB (endothelin receptor type B): involved in, IEA; ISS
- RYR2 (ryanodine receptor 2): involved in, IDA PMID:15041652; IEA

Genes annotated directly: involved in, IEA (51):
AGTR1, AGTR2, BDKRB1, BDKRB2, BNIP1, CCR9, CXCR4, EDN1, FKBP1B, FPR2, GPR25, GRIK2, GRIK3, GRIN1, GRIN2A, GRIN2B, GRIN2D, HTR2B, ITPR1, ITPR2, ITPR3, LAT2, LOC111093726, LRRK2, MCOLN1,
MCOLN2, MCOLN3, MCU, NMUR1, P2RX1, P2RX4, PDPK1, PKD2, PLCG1, PLCG2, PPP1R9A, PTGDR2, RCAN1, RCAN2, RCAN3, RXFP3, RYR1, RYR3, SPHK1, TPCN1, TRPA1, TRPM2, TRPM4, TRPM5, TRPM8,
TRPV1

Genes annotated directly: involved in, IBA; IEA (23):
A0A8I3SA57, ACKR4, CCR1, CCR10, CCR2, CCR3, CCR4, CCR5, CCR6, CCR7, CCRL2, CX3CR1, CXCR2, CXCR3, CXCR5, CXCR6, KSR2, NCALD, P2RY11, PPP1R9B, SAMD14, TPCN2, XCR1

Further genes annotated to more specific terms (23):
- CASQ1 (calsequestrin 1)
- NFAT5 (nuclear factor of activated T cells 5)
- ASPH (aspartate beta-hydroxylase)
- ATP2A2 (ATPase sarcoplasmic/endoplasmic reticulum Ca2+ transporting 2)
- NFATC2 (nuclear factor of activated T cells 2)
- PRKAA1 (protein kinase AMP-activated catalytic subunit alpha 1)
- FKBP1A (FKBP prolyl isomerase 1A)
- TRDN (triadin)
- NFAM1 (NFAT activating protein with ITAM motif 1)
- CAMKK2 (calcium/calmodulin dependent protein kinase kinase 2)
- PPP3CB (protein phosphatase 3 catalytic subunit beta)
- NFATC3 (nuclear factor of activated T cells 3)
- NFATC1 (nuclear factor of activated T cells 1)
- ATP1B1 (ATPase Na+/K+ transporting subunit beta 1)
- A0A8I3PNY6
- PPP3CA (protein phosphatase 3 catalytic subunit alpha)
- PPP3CC (protein phosphatase 3 catalytic subunit gamma)
- NFATC4 (nuclear factor of activated T cells 4)
- LOC119880472 (peptidyl-prolyl cis-trans isomerase FKBP1B)
- CASQ2 (calsequestrin 2)
- AKAP5 (A-kinase anchoring protein 5)
- SLC9A1 (solute carrier family 9 member A1)
- CAMKK1 (calcium/calmodulin dependent protein kinase kinase 1)
